# ABprppapaaa

Organism: Caenorhabditis elegans
Source: Alliance of Genome Resources curated wild-type expression

embryonic cell

Genes expressed here (3):
- egl-18 (Putative transcription factor egl-18): (Nematoda Life Stage, in situ reporter) PMID:11532911
- elt-6 (Transcription factor elt-6): (Nematoda Life Stage, in situ reporter) PMID:11532911
- ten-1 (EGF-like domain-containing protein;Teneurin-1;Tox-GHH domain-containing protein): (Nematoda Life Stage, in situ reporter) PMID:15936327

Identifier: WBbt:0006610
Parent terms: is a embryonic cell
